ZNF629
Homo sapiens, miEAA, NPInter mature

microRNAs (7):
hsa-miR-769-3p, hsa-miR-1226-3p, hsa-miR-877-3p, hsa-miR-379-3p, hsa-miR-331-3p, hsa-miR-4324, hsa-miR-186-3p
